clathrin coat
Candida tropicalis MYA-3404, Gene Ontology annotations

A membrane coat found on coated pits and some coated vesicles; consists of polymerized clathrin triskelions, each comprising three clathrin heavy chains and three clathrin light chains, linked to the membrane via one of the AP adaptor complexes.

Identifier: GO:0030118
Synonyms: clathrin cage
Parent terms: is a membrane coat
Child terms with annotated genes: clathrin vesicle coat (2); clathrin adaptor complex (8); clathrin coat of coated pit (3)
Aspect: cellular component
Evidence codes: IEA electronic annotation

Genes annotated directly (1):
- CTRG_00088 (uncharacterized protein): part of, IEA

Further genes annotated to more specific terms (10):
APL4, APM1, APM4, CHC1, CLC1, CTRG_01120, CTRG_02997, CTRG_04169, GGA2, RET2
